Priestia megaterium NBRC 15308 = ATCC 14581: curated Gene Ontology annotations
Source: UniProt-GOA
Evidence codes: EXP inferred from experiment; IDA direct assay; IPI physical interaction

NADPH-hemoprotein reductase activity (molecular function, GO:0003958)
- cyp102A1 (Bifunctional cytochrome P450/NADPH--P450 reductase): enables, IDA PMID:3106359; enables, IDA PMID:18020460; enables, IDA PMID:1727637

aromatase activity (molecular function, GO:0070330)
- cyp102A1: enables, IDA PMID:11695889; enables, IDA PMID:11695892; enables, IDA PMID:16566047

identical protein binding (molecular function, GO:0042802)
- cyp102A1: enables, IPI with UniProtKB:P14779 PMID:22356131

iron ion binding (molecular function, GO:0005506)
- cyp102A1: enables, IDA PMID:17077084; enables, IDA PMID:7578081; enables, IDA PMID:11695889

oxidoreductase activity, acting on paired donors, with incorporation or reduction of molecular oxygen, reduced flavin or flavoprotein as one donor, and incorporation of one atom of oxygen (molecular function, GO:0016712)
- cyp102A1: enables, IDA PMID:11695889; enables, IDA PMID:11695892; enables, IDA PMID:16566047

extracellular region (cellular component, GO:0005576)
- nprM (Bacillolysin): located in, EXP PMID:8450307
